microRNA set: neuron-glial cell signaling (GO:0150099)
Species: Mus musculus
Database: miEAA, GO Annotations indirect mature

microRNAs (15):
mmu-miR-466k, mmu-miR-511-3p, mmu-miR-466e-5p, mmu-miR-7b-5p, mmu-miR-1897-5p, mmu-miR-1187, mmu-miR-466p-5p, mmu-miR-1198-5p, mmu-miR-425-5p, mmu-miR-301b-3p, mmu-miR-17-5p, mmu-miR-466l-5p, mmu-miR-466i-5p, mmu-miR-466d-5p, mmu-miR-466a-5p
